Organism: Xenopus laevis
Source: Alliance of Genome Resources disease annotations
Evidence codes: IEA electronic annotation

Associated genes (2):
- lrit3.S (leucine-rich repeat, Ig-like and transmembrane domains 3 S homeolog): implicated via orthology, IEA based on LRIT3 (Hsa)
- lrit3.L (leucine-rich repeat, Ig-like and transmembrane domains 3 L homeolog): implicated via orthology, IEA based on LRIT3 (Hsa)

Disease: congenital stationary night blindness 1F
A congenital stationary night blindness characterized by autosomal recessive inheritance that has material basis in compound heterozygous mutation in the LRIT3 gene on chromosome 4q25.
Identifier: DOID:0110864
Synonyms: congenital stationary night blindness 1F autosomal recessive; congenital stationary night blindness, type 1F; CSNB1F; LRIT3-RELATED DISORDERS
Parent terms: is a congenital stationary night blindness; is a autosomal recessive disease
